Gene list: NME2
Species: Homo sapiens
Database: Harmonizome dataset PhosphoSitePlus Substrates of Kinases
Description: NME/NM23 nucleoside diphosphate kinase 2. Nucleoside diphosphate kinase (NDK) exists as a hexamer composed of 'A' (encoded by NME1) and 'B' (encoded by this gene) isoforms. Multiple alternatively spliced transcript variants have been found for this gene. Read-through transcription from the neighboring upstream gene (NME1) generates naturally-occurring transcripts (NME1-NME2) that encode a fusion protein comprised of sequence sharing identity with each individual gene product. [provided by RefSeq, Nov 2010] (NCBI Entrez Gene Database, 4831)
Link: http://www.ncbi.nlm.nih.gov/gene/4831
Set type: kinase
Association: substrate-kinase associations from low-throughput or high-throughput phosphoproteomics data
Measurement: association by data aggregation

Genes (2):
- KCNN4 (potassium calcium-activated channel subfamily N member 4)
- NME2 (NME/NM23 nucleoside diphosphate kinase 2)
